phosphatidylinositol-4,5-bisphosphate 5-phosphatase activity
Arabidopsis thaliana, Gene Ontology annotations

Catalysis of the reaction: 1-phosphatidyl-1D-myo-inositol 4,5-bisphosphate + H2O = 1-phosphatidyl-1D-myo-inositol 4-phosphate + phosphate.

Identifier: GO:0004439
Synonyms: PI(4,5)P2 5-phosphatase activity
Parent terms: is a phosphatidylinositol phosphate 5-phosphatase activity; is a phosphatidylinositol-4,5-bisphosphate phosphatase activity
Aspect: molecular function
Evidence codes: EXP inferred from experiment; IBA biological aspect of ancestor; IDA direct assay; IEA electronic annotation

Genes annotated directly (9):
- AT1G71710 (DNAse I-like superfamily protein): enables, IDA PMID:21677096; IEA; IBA
- IP5PII (myo-inositol polyphosphate 5-phosphatase 2): enables, IDA PMID:23658066; IBA
- AT2G01900 (DNAse I-like superfamily protein): enables, IDA PMID:23658066; IEA; IBA
- IP5PI (inositol polyphosphate 5-phosphatase I): enables, IDA PMID:23658066; IBA; IEA
- 5PTASE11 (inositol polyphosphate 5-phosphatase 11): enables, IDA PMID:15181205; IDA PMID:18392779; IEA; IBA
- CVP2 (DNAse I-like superfamily protein): enables, IDA PMID:19473324; IEA; IBA
- 5PTase14 (endonuclease/exonuclease/phosphatase family protein): enables, IDA PMID:15574849; IEA; IBA
- CVL1 (CVP2 like 1): enables, IDA PMID:19473324; IDA PMID:21677096; IDA PMID:23658066; IEA; 1 more
- FRA3 (Endonuclease/exonuclease/phosphatase family protein): enables, EXP PMID:15539468; IEA; IBA

Genes annotated directly: enables, IBA (6):
5PTase12, 5PTASE13, AT2G37440, AT3G63240, AT5G04980, BST1
